microRNA set: Dsl1/NZR complex (GO:0070939)
Species: Mus musculus
Database: miEAA, GO Annotations indirect mature

microRNAs (7):
- mmu-miR-15a-5p
- mmu-miR-3064-5p
- mmu-miR-3085-3p
- mmu-miR-3087-3p
- mmu-miR-328-3p
- mmu-miR-3470a
- mmu-miR-362-5p
